aniridia
Saccharomyces cerevisiae S288C, Alliance of Genome Resources disease annotations

An iris disease that is characterized by a complete or partial absence of the colored part of the eye.

Identifier: DOID:12271
Synonyms: absent iris; AN; aplasia of iris; congenital aniridia; irideremia; isolated aniridia
Parent terms: is a iris disease; is a Hereditary Eye Diseases; is a Eye Abnormalities
Evidence codes: IEA electronic annotation

Associated genes (1):
- ELP4 (Elongator subunit ELP4): implicated via orthology, IEA based on ELP4 (Hsa)
